Set: regulation of microtubule polymerization
Species: Homo sapiens
Database: Harmonizome dataset GO Biological Process Annotations 2023
Description: Any process that modulates the frequency, rate or extent of microtubule polymerization. (Gene Ontology, GO_0031113)
Link: http://amigo.geneontology.org/amigo/term/GO_0031113
Set type: biological process
Association: gene-biological process associations from curated gene annotations
Measurement: association by literature curation

Genes (41):
- ABL1 (ABL proto-oncogene 1, non-receptor tyrosine kinase)
- AKAP9 (A-kinase anchoring protein 9)
- ANKRD53 (ankyrin repeat domain 53)
- ARL2 (ARF like GTPase 2)
- CAMSAP1 (calmodulin regulated spectrin associated protein 1)
- CAMSAP2 (calmodulin regulated spectrin associated protein family member 2)
- CAMSAP3 (calmodulin regulated spectrin associated protein family member 3)
- CAV3 (caveolin 3)
- CDH5 (cadherin 5)
- CDK5R1 (cyclin dependent kinase 5 regulatory subunit 1)
- CDK5RAP2 (CDK5 regulatory subunit associated protein 2)
- CLASP1 (cytoplasmic linker associated protein 1)
- CLIP1 (CAP-Gly domain containing linker protein 1)
- CLIP3 (CAP-Gly domain containing linker protein 3)
- DCTN1 (dynactin subunit 1)
- DRG1 (developmentally regulated GTP binding protein 1)
- DYRK1A (dual specificity tyrosine phosphorylation regulated kinase 1A)
- EML2 (EMAP like 2)
- FES (FES proto-oncogene, tyrosine kinase)
- GBA2 (glucosylceramidase beta 2)
- MAP2 (microtubule associated protein 2)
- MAPRE1 (microtubule associated protein RP/EB family member 1)
- MAPRE3 (microtubule associated protein RP/EB family member 3)
- MAPT (microtubule associated protein tau)
- MET (MET proto-oncogene, receptor tyrosine kinase)
- NAV3 (neuron navigator 3)
- NUMA1 (nuclear mitotic apparatus protein 1)
- OCLN (occludin)
- PAK1 (p21 (RAC1) activated kinase 1)
- PRUNE1 (prune exopolyphosphatase 1)
- PSRC1 (proline and serine rich coiled-coil 1)
- RAC1 (Rac family small GTPase 1)
- RPS3 (ribosomal protein S3)
- SLAIN1 (SLAIN family member 1)
- SLAIN2 (SLAIN family member 2)
- SNCA (synuclein alpha)
- STMN1 (stathmin 1)
- STMN2 (stathmin 2)
- TBCD (tubulin folding cofactor D)
- TOGARAM1 (TOG array regulator of axonemal microtubules 1)
- TUBB4A (tubulin beta 4A class IVa)
